Organism: Schizosaccharomyces pombe
Source: Gene Ontology annotations
Aspect: cellular component
Evidence codes: IBA biological aspect of ancestor; IDA direct assay; IEA electronic annotation; TAS traceable author statement

Genes annotated directly (4):
- ark1 (aurora kinase): part of, IDA PMID:11554922; IBA; IEA
- bir1 (survivin Bir1): part of, IDA PMID:11554922
- nbl1 (borealin N terminal domain-containing protein): part of, IDA PMID:19570910
- pic1 (INCENP-like protein Pic1): part of, TAS PMID:16199877

GO term: chromosome passenger complex
A eukaryotically conserved protein complex that localizes to kinetochores in early mitosis, the spindle mid-zone in anaphase B and to the telophase midbody. It has been proposed that the passenger complex coordinates various events based on its location to different structures during the course of mitosis. Complex members include the BIR-domain-containing protein Survivin, Aurora kinase, INCENP and Borealin.
Identifier: GO:0032133
Synonyms: chromosomal passenger complex; CPC complex
Parent terms: is a microtubule associated complex
